Organism: Homo sapiens
Source: Harmonizome dataset DISEASES Text-mining Gene-Disease Association Evidence Scores 2025
Set type: disease
Association: gene-disease associations from automated text-mining of biomedical literature
Measurement: association by text-mining

Genes (377):
FGF23, PHEX, PTH, SLC34A3, SLC34A1, DMP1, KL, MEPE, EMP1, CYP27B1, ENPP1, FAM20C, GALNT3, CYP24A1, CLCN5, CASR, FGFR1, ALB, SLC20A2, SLC34A2, BGLAP, FGF7, PTHLH, ALPL, GPT,
SFRP4, SOST, OCRL, INS, TNFSF11, FGF6, FGF16, FGF3, FGF5, FGF22, FGF20, FGF9, FGF17, FGF18, FGF4, FGF8, FGF10, TRPV5, CYP2R1, PTH1R, SPP1, FGFR4, FGFR3, SLC20A1, GC,
B2M, GNAS, CYP3A4, KCNJ1, MTOR, EPO, CKMT2, CKMT1B, CKB, CKM, IGF1, TRPV6, RET, CRP, IBSP, PIK3C2A, FGFR2, KIT, FURIN, TNFRSF11B, AVP, DSPP, MB, FAM20A, REN,
AP2S1, CHSY3, ACP5, KCNJ18, CTNS, FGF1, ATP6V1B1, IL6, GCM2, RUNX2, S100G, CLDN16, SST, ATP4A, ATP12A, FGF19, AKT1, KDR, PIK3CA, HAMP, ANKH, AMBP, LRP2, FGF13, PDGFRB,
FAM20B, MGP, FLT3, DNAH8, GPT2, FLT1, BRAF, MEN1, SLC9A3, CYP27A1, ABCC6, SP7, EGFR, CTNNB1, LRP5, TRPM6, TNF, PIK3CG, COL1A1, FGF2, IL2, GNA11, PIK3CB, PIK3CD, CD274,
ARSJ, FRZB, CDC73, SLC22A6, PHOSPHO1, POMC, ABL1, F2, KLB, ALK, DKK1, CLDN19, CD4, AHSG, SLC12A1, GCG, PDGFRA, ACE, NRAS, CST3, IL1B, SLC12A3, ERBB2, KRAS, CTSK,
CUBN, MAPK3, SLC17A1, ALPI, SLC2A2, COL1A2, CSF1R, FLT4, F3, LCN2, CSF3, BSND, HRAS, ALPG, SRC, FGF21, AXL, FRS2, CD8A, OGA, SSTR2, FN1, SKA1, TGFB1, TP53,
MET, HIF1A, PTEN, CTLA4, EGR1, LEP, KIF5B, ESR1, CA2, PPIG, TEK, IFNG, PCSK2, PIK3C3, ALPP, ROS1, SLC4A1, AGT, HDAC9, RAF1, TTR, PRL, PDCD1, ABCC2, KCNA3,
CLCNKB, IFNA1, CLCN7, ATP6V0A4, IL1A, CD19, CALB1, GAPDH, AQP2, SLC22A8, BCR, AFP, BMP1, HAVCR1, CD34, BMP2, STATH, COL10A1, EGF, ABCC4, SLC22A2, CCDC6, NF1, CD38, CRTAP,
LRP6, BCL2, IGF1R, MYC, HOGA1, NTRK1, SLC17A2, BICC1, ACTB, APOM, AMBN, TACSTD2, CYP19A1, NPPA, NCAM1, CCND1, CXCL8, NFKB1, IL10, ACE2, CSF2, CTSB, IDH1, ENAM, SATB2,
EZR, TFRC, IFNA2, AGXT, IL15, STAT3, SLC47A1, ARSL, XPR1, PRKACB, EIF4EBP1, STX16, WNK4, IFNA13, TCIRG1, FGFRL1, RPS6KB1, IFNA16, SGK1, IFNA10, IFNA7, IFNA14, IFNA21, IFNA6, IFNA8,
IFNA5, CSDE1, GAST, IFNA4, SLC4A4, IFNA17, IHH, EEF1AKMT3, SOX9, MSX2, PRKACA, CSF1, PXDNL, PRKACG, PXDN, CBLL2, NR4A2, FKBP1A, TNFRSF9, TNFRSF11A, COL4A3, MRTFA, TSC2, MAP2K1, CDKN2A,
INSR, SSTR1, HGF, OSTM1, NPPB, CD28, TACC3, GPRC6A, MSLN, CALCR, SPARC, CREB1, ASPG, WNT1, GASK1A, UGT1A4, CHGA, PTH2R, UGT1A8, FDPS, MCL1, UGT1A7, CDK4, RNLS, PDCD1LG2,
NECTIN4, ERBB3, SMAD9, SLC5A2, TG, UGT1A10, CLDN14, CASP3, HES4, CLDN2, FOLR1, TAF8, UGT1A6, SHROOM4, PLS3, GNRH1, TMEM174, MYH14, KITLG, UGT1A1, KLK3, GRHPR, IFITM5, SMS, IDH2,
CP, H3-3B, BMP4, HSP90AB1, NCOA4, BTK, IL17A, NFATC1, PPHLN1, MYOM2, ADIPOQ, COL2A1, ENO2, IP6K1, AMTN, PRKAR1A, AR, EML4, CACNA1S, MMP13, IL4, MSTN, NPPC, ENTPD2, HSP90AA1,
CRH, SLC8A1

Set: Hypophosphatemia
